Organism: Homo sapiens
Source: DISEASES (Jensen lab), knowledge channel; confidence from 1 to 5

Genes annotated directly: confidence 4, UniProtKB-KW (33):
- ANOS1 (anosmin 1)
- CHD7 (chromodomain helicase DNA binding protein 7)
- CPE (carboxypeptidase E)
- DMXL2 (Dmx like 2)
- DUSP6 (dual specificity phosphatase 6)
- FEZF1 (FEZ family zinc finger 1)
- FGF17 (fibroblast growth factor 17)
- FGF8 (fibroblast growth factor 8)
- FGFR1 (fibroblast growth factor receptor 1)
- FLRT3 (fibronectin leucine rich transmembrane protein 3)
- FSHB (follicle stimulating hormone subunit beta)
- GNRH1 (gonadotropin releasing hormone 1)
- GNRHR (gonadotropin releasing hormone receptor)
- HS6ST1 (heparan sulfate 6-O-sulfotransferase 1)
- IL17RD (interleukin 17 receptor D)
- KISS1 (KiSS-1 metastasis suppressor)
- KISS1R (KISS1 receptor)
- LHB (luteinizing hormone subunit beta)
- NDNF (neuron derived neurotrophic factor)
- NHLH2 (nescient helix-loop-helix 2)
- NSMF (NMDA receptor synaptonuclear signaling and neuronal migration factor)
- PNPLA6 (patatin like domain 6, lysophospholipase)
- PRDM13 (PR/SET domain 13)
- PROK2 (prokineticin 2)
- PROKR2 (prokineticin receptor 2)
- RNF216 (ring finger protein 216)
- SEMA3A (semaphorin 3A)
- SMCHD1 (structural maintenance of chromosomes flexible hinge domain containing 1)
- SPRY4 (sprouty RTK signaling antagonist 4)
- TAC3 (tachykinin precursor 3)
- TACR3 (tachykinin receptor 3)
- TCF12 (transcription factor 12)
- WDR11 (WD repeat domain 11)

Term: ICD10:Q984
